# negative regulation of focal adhesion assembly

Organism: Homo sapiens
Source: Harmonizome dataset GO Biological Process Annotations 2023
Set type: biological process
Association: gene-biological process associations from curated gene annotations
Measurement: association by literature curation

Any process that stops, prevents, or reduces the frequency, rate or extent of focal adhesion assembly, the establishment and maturation of focal adhesions. (Gene Ontology, GO_0051895)

Genes (16):
ACVRL1, APOD, ARHGAP6, BCAS3, CLASP2, CORO1C, DMTN, DUSP22, DYNLL1, FAM107A, ITGB1BP1, PHLDB2, PTEN, RCC2, SRC, THBS1

Link: http://amigo.geneontology.org/amigo/term/GO_0051895
